GO term: positive regulation of protein ubiquitination
Species: Xenopus laevis
Database: Gene Ontology annotations
Description: Any process that activates or increases the frequency, rate or extent of the addition of ubiquitin groups to a protein.
Identifier: GO:0031398
Synonyms: up regulation of protein ubiquitination; up-regulation of protein ubiquitination; upregulation of protein ubiquitination
Parent terms: is a regulation of protein ubiquitination; is a positive regulation of protein modification by small protein conjugation or removal
Regulates: positively regulates protein ubiquitination
Child terms with annotated genes: positive regulation of ubiquitin-protein transferase activity (2); positive regulation of protein monoubiquitination (1); positive regulation of protein polyubiquitination (1)
Aspect: biological process
Evidence codes: IEA electronic annotation; IMP mutant phenotype; IPI physical interaction; ISA sequence alignment; ISS sequence or structural similarity

Genes annotated directly (5):
- ctnnb1.L (catenin beta 1 L homeolog): acts upstream of or within, IMP PMID:17202865
- fkbp1a.L (FKBP prolyl isomerase 1A L homeolog): acts upstream of or within, ISA PMID:11341768
- klhl40.S (kelch like family member 40 S homeolog): acts upstream of or within, ISS
- nlk.2.S (nemo-like kinase, gene 2 S homeolog): acts upstream of or within, IPI with rnf138.S PMID:16714285
- wfs1.L (Wolfram syndrome 1 (wolframin) L homeolog): acts upstream of or within, IEA

Further genes annotated to more specific terms (4):
pef1.L, ube2s.L, ube2s.S, xiap.L
